abnormal brain thrombosis
Mus musculus, Mouse Genome Informatics, Mammalian Phenotype annotations of single-gene genotypes

any anomaly in the formation or presence of one or more thrombi within the blood vessel network of the brain

Identifier: MP:0031168
Parent terms: is a abnormal thrombosis

Genes whose perturbation gives this phenotype (3):
- Notch3 (notch 3): Notch3<tm1.1Dwr>/Notch3<tm1.1Dwr> PMID:21940951; Notch3<tm1.1Dwr>/Notch3<+> PMID:21940951
- Proc (protein C): Proc<tm1Fjc>/Proc<tm1Fjc> PMID:9788960
- Cfh (complement component factor h): Cfh<tm1.1Song>/Cfh<tm1.1Song> PMID:28057640
